WAY-115071
Homo sapiens, Probes & Drugs

Targets (4):
- GLA (galactosidase alpha): biochemical pActivity 4.3
- MAPT (microtubule associated protein tau): biochemical pActivity 5.2
- RAB9A (RAB9A, member RAS oncogene family): biochemical pActivity 5.65
- SMN1 (survival of motor neuron 1, telomeric): biochemical pActivity 4.6
